Familial encephalopathy with neuroserpin inclusion bodies
Homo sapiens, Enrichr library Rare Diseases AutoRIF Gene Lists

Set type: genes associated with a disease
Resource: https://amp.pharm.mssm.edu/geneshot/

Genes (35):
- PRDX6 (peroxiredoxin 6)
- SERPINA1 (serpin family A member 1)
- EPM2A (EPM2A glucan phosphatase, laforin)
- XBP1 (X-box binding protein 1)
- ITM2B (integral membrane protein 2B)
- APOE (apolipoprotein E)
- CTCF (CCCTC-binding factor)
- GPX1 (glutathione peroxidase 1)
- TG (thyroglobulin)
- POLE (DNA polymerase epsilon, catalytic subunit)
- SERPINB7 (serpin family B member 7)
- VCP (valosin containing protein)
- UBE2G2 (ubiquitin conjugating enzyme E2 G2)
- GSTM1 (glutathione S-transferase mu 1)
- CXCL10 (C-X-C motif chemokine ligand 10)
- SOD2 (superoxide dismutase 2)
- EMB (embigin)
- PRNP (prion protein (Kanno blood group))
- SYVN1 (synoviolin 1)
- APP (amyloid beta precursor protein)
- ALDH1B1 (aldehyde dehydrogenase 1 family member B1)
- NOTO (notochord homeobox)
- DPT (dermatopontin)
- TTPA (alpha tocopherol transfer protein)
- GIP (gastric inhibitory polypeptide)
- IL10RB (interleukin 10 receptor subunit beta)
- ATF6 (activating transcription factor 6)
- UBE2J1 (ubiquitin conjugating enzyme E2 J1)
- SCARA3 (scavenger receptor class A member 3)
- CA1 (carbonic anhydrase 1)
- AMFR (autocrine motility factor receptor)
- MAPT (microtubule associated protein tau)
- PRKN (parkin RBR E3 ubiquitin protein ligase)
- OS9 (OS9 endoplasmic reticulum lectin)
- SERPINI1 (serpin family I member 1)
